Set: Thymus-fibroblast
Species: Homo sapiens
Database: Enrichr library Tabula Sapiens
Set type: marker genes of a cell type
Resource: https://tabula-sapiens-portal.ds.czbiohub.org/

Genes (100):
- ACTG1 (actin gamma 1)
- APOD (apolipoprotein D)
- APOE (apolipoprotein E)
- CEBPD (CCAAT enhancer binding protein delta)
- COL6A2 (collagen type VI alpha 2 chain)
- CST3 (cystatin C)
- DCN (decorin)
- EEF1A1 (eukaryotic translation elongation factor 1 alpha 1)
- EIF1 (eukaryotic translation initiation factor 1)
- FAU (FAU ubiquitin like and ribosomal protein S30 fusion)
- FBLN1 (fibulin 1)
- FOS (Fos proto-oncogene, AP-1 transcription factor subunit)
- FTH1 (ferritin heavy chain 1)
- FTL (ferritin light chain)
- GPX3 (glutathione peroxidase 3)
- GSN (gelsolin)
- IFITM3 (interferon induced transmembrane protein 3)
- IGFBP4 (insulin like growth factor binding protein 4)
- IGFBP5 (insulin like growth factor binding protein 5)
- IGFBP6 (insulin like growth factor binding protein 6)
- IGFBP7 (insulin like growth factor binding protein 7)
- JUN (Jun proto-oncogene, AP-1 transcription factor subunit)
- LUM (lumican)
- MGP (matrix Gla protein)
- MGST1 (microsomal glutathione S-transferase 1)
- MT-ATP6 (mitochondrially encoded ATP synthase 6)
- MT-CO1 (mitochondrially encoded cytochrome c oxidase I)
- MT-CO2 (mitochondrially encoded cytochrome c oxidase II)
- MT-CO3 (mitochondrially encoded cytochrome c oxidase III)
- MT-CYB (mitochondrially encoded cytochrome b)
- MT-ND1 (mitochondrially encoded NADH dehydrogenase 1)
- MT-ND2 (mitochondrially encoded NADH dehydrogenase 2)
- MT-ND3 (mitochondrially encoded NADH dehydrogenase 3)
- MT-ND4 (mitochondrially encoded NADH dehydrogenase 4)
- MT1X (metallothionein 1X)
- MT2A (metallothionein 2A)
- NR4A1 (nuclear receptor subfamily 4 group A member 1)
- PLA2G2A (phospholipase A2 group IIA)
- PTMA (prothymosin alpha)
- RACK1 (receptor for activated C kinase 1)
- RPL10A (ribosomal protein L10a)
- RPL11 (ribosomal protein L11)
- RPL12 (ribosomal protein L12)
- RPL13A (ribosomal protein L13a)
- RPL14 (ribosomal protein L14)
- RPL18 (ribosomal protein L18)
- RPL18A (ribosomal protein L18a)
- RPL19 (ribosomal protein L19)
- RPL21 (ribosomal protein L21)
- RPL28 (ribosomal protein L28)
- RPL29 (ribosomal protein L29)
- RPL3 (ribosomal protein L3)
- RPL30 (ribosomal protein L30)
- RPL32 (ribosomal protein L32)
- RPL34 (ribosomal protein L34)
- RPL35 (ribosomal protein L35)
- RPL35A (ribosomal protein L35a)
- RPL36 (ribosomal protein L36)
- RPL37 (ribosomal protein L37)
- RPL37A (ribosomal protein L37a)
- RPL39 (ribosomal protein L39)
- RPL41 (ribosomal protein L41)
- RPL5 (ribosomal protein L5)
- RPL6 (ribosomal protein L6)
- RPL7A (ribosomal protein L7a)
- RPL8 (ribosomal protein L8)
- RPL9 (ribosomal protein L9)
- RPLP0 (ribosomal protein lateral stalk subunit P0)
- RPLP1 (ribosomal protein lateral stalk subunit P1)
- RPLP2 (ribosomal protein lateral stalk subunit P2)
- RPS13 (ribosomal protein S13)
- RPS14 (ribosomal protein S14)
- RPS15 (ribosomal protein S15)
- RPS15A (ribosomal protein S15a)
- RPS16 (ribosomal protein S16)
- RPS18 (ribosomal protein S18)
- RPS19 (ribosomal protein S19)
- RPS2 (ribosomal protein S2)
- RPS23 (ribosomal protein S23)
- RPS24 (ribosomal protein S24)
- RPS27 (ribosomal protein S27)
- RPS27A (ribosomal protein S27a)
- RPS28 (ribosomal protein S28)
- RPS3 (ribosomal protein S3)
- RPS3A (ribosomal protein S3A)
- RPS4X (ribosomal protein S4 X-linked)
- RPS5 (ribosomal protein S5)
- RPS6 (ribosomal protein S6)
- RPS8 (ribosomal protein S8)
- RPS9 (ribosomal protein S9)
- S100A6 (S100 calcium binding protein A6)
- SERPING1 (serpin family G member 1)
- SPARCL1 (SPARC like 1)
- TIMP1 (TIMP metallopeptidase inhibitor 1)
- TIMP3 (TIMP metallopeptidase inhibitor 3)
- TMSB10 (thymosin beta 10)
- TMSB4X (thymosin beta 4 X-linked)
- TPT1 (tumor protein, translationally-controlled 1)
- VIM (vimentin)
- ZFP36 (ZFP36 zinc finger CCCH-type)
